GO term: heart looping
Species: Macaca mulatta
Database: Gene Ontology annotations
Description: The tube morphogenesis process in which the primitive heart tube loops asymmetrically. This looping brings the primitive heart chambers into alignment preceding their future integration. Heart looping begins with dextral-looping and ends when the main regional divisions of the mature heart and primordium of the great arterial trunks become established preceding septation.
Identifier: GO:0001947
Synonyms: cardiac looping
Parent terms: is a embryonic heart tube morphogenesis; part of determination of heart left/right asymmetry
Aspect: biological process
Evidence codes: IBA biological aspect of ancestor; IEA electronic annotation

Genes annotated directly (1):
- TBX20 (T-box transcription factor 20): involved in, IBA

Genes annotated directly: involved in, IEA (22):
MESP1, TGFBR2, DVL2, FOLR1, CCDC39, NOTCH1, NOTCH2, PKD2, NPHP3, ASB2, APLNR, IHH, DLL1, ZIC3, DNAAF19, FOXH1, SMO, VANGL2, DVL1, DNAAF1, ENG, GATA4
